Organism: Rattus norvegicus
Source: Gene Ontology annotations
Aspect: biological process
Evidence codes: IEA electronic annotation; IGI genetic interaction; IMP mutant phenotype

Genes annotated directly (4):
- Kif1c (kinesin family member 1C): involved in, IGI with Kif1a, Kif1b (occurs in sensory neuron of dorsal root ganglion) PMID:28426968; IEA
- Kif1a (kinesin family member 1A): involved in, IGI with Kif1c, Kif1b (occurs in sensory neuron of dorsal root ganglion) PMID:28426968; IEA
- Kif1b (kinesin family member 1B): involved in, IGI with Kif1a, Kif1c (occurs in sensory neuron of dorsal root ganglion) PMID:28426968; IEA
- Sybu (syntabulin): involved in, IMP PMID:17611281

GO term: anterograde neuronal dense core vesicle transport
The directed movement of substances in neuronal dense core vesicles along axonal microtubules towards the presynapse.
Identifier: GO:1990048
Synonyms: anterograde dense core granule trafficking; anterograde dense core granule transport
Parent terms: is a anterograde axonal transport; is a vesicle transport along microtubule; is a dense core granule cytoskeletal transport
